ZCCHC8
Homo sapiens, miEAA, miRTarBase mature

microRNAs (62):
- hsa-miR-4505
- hsa-miR-5787
- hsa-miR-6780a-5p
- hsa-miR-1228-5p
- hsa-miR-1228-3p
- hsa-miR-3667-3p
- hsa-miR-3934-5p
- hsa-miR-3622a-3p
- hsa-miR-3689a-3p
- hsa-miR-3689b-3p
- hsa-miR-6734-3p
- hsa-miR-6513-5p
- hsa-miR-149-3p
- hsa-miR-26b-5p
- hsa-miR-6788-5p
- hsa-miR-664a-5p
- hsa-miR-4728-5p
- hsa-miR-30b-3p
- hsa-miR-887-5p
- hsa-miR-1273h-5p
- hsa-miR-4794
- hsa-miR-3622b-3p
- hsa-miR-3189-3p
- hsa-miR-4757-5p
- hsa-miR-6131
- hsa-miR-6821-3p
- hsa-miR-7112-5p
- hsa-miR-6749-3p
- hsa-miR-30c-2-3p
- hsa-miR-7106-5p
- hsa-miR-6785-5p
- hsa-miR-764
- hsa-miR-3663-5p
- hsa-miR-30c-1-3p
- hsa-miR-5193
- hsa-miR-3689c
- hsa-miR-6779-5p
- hsa-miR-212-5p
- hsa-miR-6799-5p
- hsa-miR-378a-5p
- hsa-miR-3913-5p
- hsa-miR-6848-3p
- hsa-miR-4691-5p
- hsa-miR-6778-3p
- hsa-miR-6878-3p
- hsa-miR-450a-1-3p
- hsa-miR-660-3p
- hsa-miR-6744-3p
- hsa-miR-383-3p
- hsa-miR-6843-3p
- hsa-miR-4735-5p
- hsa-miR-6884-5p
- hsa-miR-3122
- hsa-miR-1288-5p
- hsa-miR-485-5p
- hsa-miR-6792-3p
- hsa-miR-6790-3p
- hsa-miR-4701-5p
- hsa-miR-4486
- hsa-miR-6765-3p
- hsa-miR-125a-3p
- hsa-miR-6883-5p
